Cell type: Neutrophil, Spinal cord
Species: Mus musculus
Database: CellMarker 2.0
Cell Ontology: CL:0000775
Papers: Single-cell analysis of the cellular heterogeneity and interactions in the injured mouse spinal cord. The Journal of experimental medicine 2021 (PMID 34132743)
Tissue: Spinal cord
Condition: normal

Marker genes (1):
- Ly6g (lymphocyte antigen 6 family member G): review (PMID 34132743)
